sympathetic nervous system development
Sus scrofa, Gene Ontology annotations

The process whose specific outcome is the progression of the sympathetic nervous system over time, from its formation to the mature structure. The sympathetic nervous system is one of the two divisions of the vertebrate autonomic nervous system (the other being the parasympathetic nervous system). The sympathetic preganglionic neurons have their cell bodies in the thoracic and lumbar regions of the spinal cord and connect to the paravertebral chain of sympathetic ganglia. Innervate heart and blood vessels, sweat glands, viscera and the adrenal medulla. Most sympathetic neurons, but not all, use noradrenaline as a post-ganglionic neurotransmitter.

Identifier: GO:0048485
Parent terms: is a system development; is a animal gross anatomical part developmental process; part of autonomic nervous system development
Child terms with annotated genes: sympathetic ganglion development (8)
Aspect: biological process
Evidence codes: IEA electronic annotation; ISS sequence or structural similarity

Genes annotated directly (2):
- SOX11 (SRY-box transcription factor 11): involved in, ISS; IEA
- SOX4 (SRY-box transcription factor 4): involved in, ISS; IEA

Genes annotated directly: involved in, IEA (4):
EDNRA, GDNF, NTRK1, PHOX2B

Further genes annotated to more specific terms (7):
- NRP1 (neuropilin 1)
- INSM1 (INSM transcriptional repressor 1)
- SEMA3F (semaphorin 3F)
- NRP2 (neuropilin 2)
- ASCL1 (achaete-scute family bHLH transcription factor 1)
- FZD3 (frizzled class receptor 3)
- CTNNB1 (catenin beta 1)
